# ptpa

Organism: Homo sapiens
Source: Harmonizome dataset GeneRIF Biological Term Annotations
Set type: biological term
Association: gene-biological term associations from literature-supported statements describing functions of genes
Measurement: association by literature curation

Genes (8):
- GSK3A (glycogen synthase kinase 3 alpha)
- LCMT1 (leucine carboxyl methyltransferase 1)
- TIPRL (TOR signaling pathway regulator)
- PPME1 (protein phosphatase methylesterase 1)
- PTPN1 (protein tyrosine phosphatase non-receptor type 1)
- PPP2CA (protein phosphatase 2 catalytic subunit alpha)
- PTPA (protein phosphatase 2 phosphatase activator)
- VPS33B (VPS33B late endosome and lysosome associated)
